Organism: Homo sapiens
Source: Harmonizome dataset HMDB Metabolites of Enzymes
Set type: metabolite
Association: protein-metabolite associations by manual literature curation
Measurement: association by literature curation

Genes (34):
APOA1, APOA4, APOA5, APOB, APOC3, APOE, CD36, CEL, CES1, CETP, CPT1A, CPT1B, CPT2, DGAT1, DGAT2, LIPA, LIPC, LIPE, LIPF, LIPG, LPL, MGLL, MOGAT1, MOGAT2, MOGAT3,
MTTP, P4HB, PLB1, PNLIP, PNLIPRP1, PNLIPRP2, PNPLA3, PNPLA4, SLC27A1

Gene set: TG(18:4(6Z,9Z,12Z,15Z)/22:0/20:5(5Z,8Z,11Z,14Z,17Z))
Link: http://www.hmdb.ca/metabolites/HMDB55389
